Phenotype: autophagy: increased duration
Species: Saccharomyces cerevisiae S288C
Database: Saccharomyces Genome Database phenotype annotations
Description: The delivery and degradation of autophagy markers to the vacuole via the autophagic pathway.

Genes whose perturbation gives this phenotype (1):
- TAG1 (Tag1p): null, classical genetics, nitrogen starvation, alkaline phosphatase (ALP) activity assayed using cytosolic Pho8Δ60 is increased like wt until 8 hrs PMID:33536246
